negative regulation of protein tyrosine kinase activity (GO:0061099)
Homo sapiens, miEAA, GO Annotations indirect mature

microRNAs (272):
hsa-miR-6133 hsa-miR-186-3p hsa-miR-568 hsa-miR-584-3p hsa-miR-6808-5p hsa-miR-6736-5p hsa-miR-455-3p hsa-miR-302c-3p hsa-miR-3156-3p hsa-miR-4781-5p hsa-miR-6799-5p hsa-miR-4301 hsa-miR-6506-5p hsa-miR-34c-5p hsa-miR-4685-5p hsa-miR-3148 hsa-miR-106b-5p hsa-miR-4691-5p hsa-miR-346 hsa-miR-208a-5p hsa-miR-940 hsa-miR-6749-3p hsa-miR-1470 hsa-miR-4438 hsa-miR-766-3p
hsa-miR-520g-3p hsa-miR-4749-5p hsa-miR-6832-3p hsa-miR-873-5p hsa-miR-151a-3p hsa-miR-766-5p hsa-miR-6512-3p hsa-miR-665 hsa-miR-4283 hsa-miR-4514 hsa-miR-6511a-5p hsa-miR-302a-3p hsa-miR-4796-3p hsa-miR-6129 hsa-miR-24-3p hsa-miR-377-5p hsa-miR-340-5p hsa-miR-3689b-3p hsa-miR-7106-5p hsa-miR-5193 hsa-miR-191-3p hsa-miR-548ah-5p hsa-miR-6746-5p hsa-miR-30b-3p hsa-miR-6829-3p
hsa-miR-1-3p hsa-miR-520a-3p hsa-miR-1228-5p hsa-miR-1827 hsa-miR-3135b hsa-miR-6849-3p hsa-miR-150-5p hsa-miR-544b hsa-miR-6794-5p hsa-miR-195-3p hsa-miR-4464 hsa-miR-3689a-3p hsa-miR-6825-5p hsa-miR-1914-3p hsa-miR-4469 hsa-miR-34b-5p hsa-miR-193b-3p hsa-miR-4645-5p hsa-miR-6729-5p hsa-miR-4510 hsa-miR-203a-3p hsa-miR-6738-5p hsa-miR-6834-5p hsa-miR-548as-3p hsa-miR-6836-3p
hsa-miR-663a hsa-miR-20a-5p hsa-miR-302d-3p hsa-miR-7151-3p hsa-miR-4437 hsa-miR-526b-3p hsa-miR-107 hsa-miR-125a-5p hsa-miR-4701-3p hsa-miR-6504-3p hsa-miR-877-3p hsa-miR-4728-5p hsa-miR-4731-5p hsa-miR-627-3p hsa-miR-6791-3p hsa-miR-3140-3p hsa-miR-6875-5p hsa-miR-3929 hsa-miR-670-5p hsa-miR-3934-3p hsa-miR-520c-3p hsa-miR-125b-5p hsa-miR-486-3p hsa-miR-4673 hsa-miR-5587-5p
hsa-miR-4463 hsa-miR-2467-3p hsa-miR-5090 hsa-miR-4649-3p hsa-miR-6881-3p hsa-miR-17-5p hsa-miR-4252 hsa-miR-6785-5p hsa-miR-6127 hsa-miR-5004-3p hsa-miR-4649-5p hsa-miR-377-3p hsa-miR-7160-5p hsa-miR-6895-5p hsa-miR-6775-5p hsa-miR-4468 hsa-miR-5589-5p hsa-miR-4277 hsa-miR-6797-5p hsa-miR-4706 hsa-miR-556-5p hsa-miR-6715b-5p hsa-miR-942-3p hsa-miR-6720-5p hsa-miR-642b-5p
hsa-miR-3201 hsa-miR-744-5p hsa-miR-661 hsa-miR-542-5p hsa-miR-7113-5p hsa-miR-5194 hsa-miR-1910-3p hsa-miR-208b-5p hsa-miR-1911-3p hsa-miR-20b-5p hsa-miR-6779-5p hsa-miR-454-5p hsa-miR-1321 hsa-miR-622 hsa-miR-4779 hsa-miR-212-5p hsa-miR-4309 hsa-miR-520e-3p hsa-miR-149-3p hsa-miR-1290 hsa-miR-7702 hsa-miR-4517 hsa-miR-6878-3p hsa-miR-374a-5p hsa-miR-4685-3p
hsa-miR-3926 hsa-miR-106a-5p hsa-miR-16-2-3p hsa-miR-6499-3p hsa-miR-6865-3p hsa-miR-3664-3p hsa-miR-619-5p hsa-miR-6776-5p hsa-miR-6788-5p hsa-miR-656-3p hsa-miR-5089-5p hsa-miR-6893-5p hsa-miR-4748 hsa-miR-34b-3p hsa-miR-6086 hsa-miR-1306-5p hsa-miR-4667-3p hsa-miR-7-5p hsa-miR-124-3p hsa-miR-8085 hsa-miR-372-3p hsa-miR-1262 hsa-miR-6516-5p hsa-miR-5584-5p hsa-miR-3937
hsa-miR-6731-5p hsa-miR-3973 hsa-miR-335-5p hsa-miR-30c-2-3p hsa-miR-26b-5p hsa-miR-4319 hsa-miR-6787-5p hsa-miR-6823-5p hsa-miR-192-5p hsa-miR-1908-5p hsa-miR-338-5p hsa-miR-4668-5p hsa-miR-1247-3p hsa-miR-323b-3p hsa-miR-519d-3p hsa-miR-6883-5p hsa-miR-1228-3p hsa-miR-4722-5p hsa-miR-6500-3p hsa-miR-139-3p hsa-miR-4522 hsa-miR-211-5p hsa-miR-3689c hsa-miR-652-5p hsa-miR-6846-5p
hsa-miR-2116-3p hsa-miR-3191-3p hsa-miR-33b-3p hsa-miR-4756-5p hsa-miR-660-3p hsa-miR-4732-3p hsa-miR-6780a-5p hsa-miR-3614-5p hsa-miR-6778-3p hsa-miR-302e hsa-miR-4269 hsa-miR-1273h-5p hsa-miR-4740-3p hsa-miR-520b-3p hsa-miR-4478 hsa-miR-199a-5p hsa-miR-6165 hsa-miR-520d-3p hsa-miR-1287-5p hsa-miR-485-5p hsa-miR-3126-5p hsa-miR-204-5p hsa-miR-130b-3p hsa-miR-6753-5p hsa-miR-4499
hsa-miR-92b-5p hsa-miR-1249-5p hsa-miR-4653-3p hsa-let-7a-5p hsa-miR-4470 hsa-miR-4257 hsa-miR-6780a-3p hsa-miR-4287 hsa-miR-4739 hsa-miR-4757-5p hsa-miR-532-3p hsa-miR-6792-3p hsa-miR-30c-1-3p hsa-miR-6721-5p hsa-miR-4640-5p hsa-miR-548s hsa-miR-4713-5p hsa-miR-6848-5p hsa-miR-4692 hsa-miR-670-3p hsa-miR-6744-3p hsa-miR-6884-5p hsa-miR-3180-5p hsa-miR-542-3p hsa-miR-93-5p
hsa-miR-3609 hsa-miR-4726-5p hsa-miR-1226-3p hsa-miR-515-3p hsa-miR-103a-3p hsa-miR-4716-3p hsa-miR-194-5p hsa-miR-1261 hsa-miR-4791 hsa-miR-373-3p hsa-miR-3198 hsa-miR-6742-3p hsa-miR-3675-3p hsa-miR-345-3p hsa-miR-6807-5p hsa-miR-519e-3p hsa-miR-6130 hsa-miR-302b-3p hsa-miR-6837-5p hsa-miR-3692-5p hsa-miR-520h hsa-miR-1238-3p
